# ATPAF2

Organism: Homo sapiens
Source: miEAA, NPInter mature

microRNAs (2):
hsa-miR-301b-3p, hsa-miR-542-3p
